Organism: Homo sapiens
Source: Harmonizome dataset DISEASES Text-mining Gene-Disease Association Evidence Scores
Set type: disease
Association: gene-disease associations from automated text-mining of biomedical literature
Measurement: association by text-mining

Genes (259):
GLS, GLS2, LBR, RHCG, PTH, RHBG, ALB, DNAH8, INS, HMGCL, ATP6V1B1, GSS, DMRTA1, SCNN1G, OPLAH, REN, WNK4, HLCS, PC, CA2, ATP6V0A4, SLC4A4, MGAM, OGDH, IGF1,
WNK1, GPR4, MLYCD, SLC4A1, GCG, ALPG, ALPP, ALPL, SLC9A4, MMD, GLUL, SLC4A8, FBP1, OSGEP, SLC26A4, KLHL3, PIK3C2A, PCCB, MMUT, AQP2, NR3C2, SLC9A5, MB, DMBT1, F2,
ACAT1, IVD, GOT1, RHCE, GPR68, BGLAP, GOT2, KCNJ1, CSN1S1, CUL3, A1BG, BTD, SDS, SCNN1A, CA4, POMC, DLD, RHD, PCK1, ATP4A, PCK2, TNF, ATP12A, LRSAM1, SCNN1B,
ACAA2, KCNJ16, ATP11A, ACE, B2M, F3, SLC38A2, ACSF3, SLC13A5, MMACHC, PHGDH, SLC4A5, PKDCC, SLC13A2, CRYZ, MMAA, PFKM, SLC7A7, SMOX, SLC9A2, PECR, ACO2, CACNB1, CA1, SLC16A6,
VPS33B, SLC9A1, CRP, MCEE, ADH5, SLC20A2, ZMYM4, SLC13A1, SLC25A20, SLC9A9, MLX, PAOX, ETFDH, GGT1, CYP4V2, ASIC1, CALCA, SLC43A2, ALDH9A1, MSTN, SLC13A3, ATP6V1B2, MYH4, IMMT, ACAA1,
IL6, AVP, METTL13, IGLV1-36, MDH2, FGF23, RRBP1, SLC26A7, STX8, MDH1, RDH11, OCRL, CALB1, DCPS, HSD17B10, CASP3, SLC9A6, SLC12A7, CLCN5, UBE2E2, VIP, MGP, UBE2H, MTR, KNTC1,
KRT38, GK, SLC16A8, DLL1, TRPV5, IGFBP3, SLC9A3, ACLY, OR5K2, CLDN15, MAMLD1, WT1, YARS2, TALDO1, G6PC1, HK1, GHR, CD320, GUSB, IGLV3-9, AMY2A, ABCD4, SLC30A3, SLC38A5, ELAVL1,
CTSS, CASS4, KNG1, CP, HLA-DOB, HAO2, ACTG1, SLC12A3, AMPD2, GPS2, AMPD3, RYR1, FSIP1, GABPB1, CNOT8, SLC4A7, KCNJ3, AKAP5, FOS, CAT, HAO1, ACADM, EDN1, DEFB104B, SLC12A1,
GLRA1, LARS1, ELOVL2, PCCA, ACTB, CLDN14, KCNJ10, SOD2, SPP1, TF, LATS2, PYGB, HSD11B2, PYGL, FABP6, HGD, CIRBP, CPS1, HES3, PTOV1, NR0B1, ADM, GIN1, MCCC1, TBXA2R,
GAPDH, NPPA, GPI, BMP7, LRRC4C, PYGM, GAST, LEP, CLDN3, EDNRB, GSTZ1, COQ9, DUOXA1, GNAT3, CLDN8, HPD, P2RX2, TRH, AQP3, SLC1A7, FXYD3, TCEA1, TTR, AOX1, ABCE1,
LCT, NOTO, GGCT, SLC34A2, CYGB, CRNN, HADHB, HCN2, MPIG6B

Gene set: metabolic acidosis
A lactic acidosis that has_material_basis_in high levels of acid. (Human Disease Ontology, DOID_0050758)
